Organism: Mus musculus
Source: miEAA, miRPathDB GO Biological process mature

microRNAs (13):
- mmu-miR-449c-5p
- mmu-miR-135b-5p
- mmu-miR-1a-3p
- mmu-miR-16-5p
- mmu-miR-511-5p
- mmu-miR-532-5p
- mmu-miR-449b
- mmu-miR-23b-3p
- mmu-miR-222-3p
- mmu-miR-206-3p
- mmu-miR-582-5p
- mmu-miR-23a-3p
- mmu-miR-135a-5p

microRNA set: protein localization to nucleus
